positive regulation of somatic stem cell division (GO:1904677)
Mus musculus, miEAA, GO Annotations indirect mature

microRNAs (8):
- mmu-miR-883a-3p
- mmu-miR-758-3p
- mmu-miR-494-3p
- mmu-miR-24-3p
- mmu-miR-338-3p
- mmu-miR-883b-3p
- mmu-miR-3093-5p
- mmu-miR-5110
